Organism: Mus musculus
Source: miEAA, GO Annotations indirect mature

microRNAs (47):
mmu-miR-124-3p, mmu-miR-129-5p, mmu-miR-132-3p, mmu-miR-133a-5p, mmu-miR-149-5p, mmu-miR-15a-5p, mmu-miR-17-5p, mmu-miR-1843b-5p, mmu-miR-185-5p, mmu-miR-1896, mmu-miR-1897-5p, mmu-miR-1931, mmu-miR-19a-3p, mmu-miR-19b-3p, mmu-miR-1b-5p, mmu-miR-216b-5p, mmu-miR-24-3p, mmu-miR-25-3p, mmu-miR-26a-5p, mmu-miR-301b-3p, mmu-miR-32-5p, mmu-miR-329-3p, mmu-miR-340-5p, mmu-miR-3473a, mmu-miR-34b-5p,
mmu-miR-362-3p, mmu-miR-363-3p, mmu-miR-367-3p, mmu-miR-425-5p, mmu-miR-465a-5p, mmu-miR-465b-5p, mmu-miR-465c-5p, mmu-miR-466d-5p, mmu-miR-466i-5p, mmu-miR-466k, mmu-miR-466l-5p, mmu-miR-466q, mmu-miR-5101, mmu-miR-541-5p, mmu-miR-669b-5p, mmu-miR-679-3p, mmu-miR-760-5p, mmu-miR-7b-5p, mmu-miR-882, mmu-miR-9-5p, mmu-miR-92a-3p, mmu-miR-92b-3p

microRNA set: protein methylation (GO:0006479)
